FOXL2 (forkhead box L2)
Homo sapiens, ChEA3 tissue library, prostate

Content: genes co-expressed with the factor in samples of this tissue

Co-expressed genes (300):
CNN2P12, RPL37P4, RP11-10A7.1, IFNWP5, RP1-276J11.2, RP1-57E3.1, ATP5MC1P8, TRBV22OR9-2, RP11-227H4.1, RP11-575N15.1, OR5M3, RP11-274E6.1, BMP15, OR4U1P, TRIM64DP, NPBWR2, RP11-216P16.6, UBTFL2, MTAPP1, CTD-2119L1.1, UGT1A12P, ROBO2P1, AC098784.1, RP11-393B14.2, AC005559.3,
SLC29A4P1, ELOCP18, PPP1R26P3, OR4A2P, VN2R9P, RP11-715L17.1, RP11-113D6.3, TXNP7, CTC-550M4.1, MTND1P33, OR5AC2, MTND5P13, SERPINA2, RP11-9G10.1, CTD-2396E7.7, CHEK2P4, UGT2A2, RP11-363E6.1, RP11-1348G14.7, RP11-93B21.1, AC130464.1, MRPS11P1, PUDPP3, RP11-220H4.2, OR7E159P,
RP11-927P21.11, IGHVIII-13-1, TRAV37, OR10A2, GARS1P1, CEACAMP3, RP11-13L2.1, TRAJ60, RP11-524L6.4, RPL9P33, CTD-2535L24.2, DEFB105A, RP11-1057N3.2, OR2T2, CFTRP3, LYZL2, GM2AP1, RP11-349A22.2, KRTAP24-1, RP5-875O13.6, OR9G1, FAM218BP, PPIAP7, NDUFA12P1, PSKH2,
PTGES3P5, CTD-2218K11.3, SLC12A1, RP11-72I18.1, DEFB118, RP11-366M4.14, RP11-136I14.3, RBM22P6, RP11-651J20.1, RP11-174C7.3, RP11-109E12.4, OR2Q1P, OR13F1, IPO7P1, SEC14L3, OR1X5P, KRT18P46, RP11-379I19.2, RP11-93H10.1, GRXCR2, MYCLP2, RPEP5, IGKV3-34, HMGN1P3, GS1-466O4.2,
GS1-383H3.6, CTD-3073N11.5, PHB1P14, KRTAP29-1, OR4C1P, VN1R88P, RP11-502F1.2, GS1-542M4.3, PRAMENP, GTF2IP2, RP11-434C1.4, IGLVIV-66-1, OR4A6P, PRAMEF10, CICP18, OR51A1P, OR2AL1P, RP5-1125M8.3, RBPJP6, RSL24D1P5, UGT2A1, AC079448.1, MTND1P29, ACTG1P13, CICP7,
OR4A15, AC010975.2, RP3-358H7.1, RP11-325P15.1, RP11-215G15.4, TEDDM2P, RP11-379J13.1, CSTP1, RP11-322A17.1, ZNF33CP, AC068287.1, LL0XNC01-177E8.2, GSTM5P1, OR5B3, PAPOLB, RP11-97N10.1, CYP1D1P, SERPINI2, CTD-2314B22.2, HMGB1P32, RIMKLBP1, KRT8P19, MARK2P5, PHKBP2, PRDX4P1,
CTD-2377D24.2, TXNDC8, CRYGB, LCE6A, MED6P1, RP11-274M17.1, OR10K2, MYMK, TVP23BP1, CYB5AP5, TXNDC2, PRAMEF18, TRIM51HP, PSMB7P1, AC015922.5, HSFX2, RP4-655L22.5, ABHD17AP7, GNPATP, RP11-163O19.3, RP11-195C7.2, RP11-328P23.3, IGHV3-33-2, SLC25A15P5, RPA2P1,
RP11-852E15.1, RPS14P7, RP11-215H18.5, RP1-161C16.1, OR4C50P, NEK4P3, CTB-49A3.1, SRMP1, RP11-467M13.3, RP11-19P22.10, DEFB4B, PRSS3P3, RP11-551G24.3, NF1P5, BNIP3P32, RP3-341D10.1, BRCC3P1, ELSPBP1, SLC29A4, RD3L, OR5AM1P, PRPS1P1, RP11-1007J8.1, AKR1B1P6, OR4A17P,
AC007679.4, P2RY10, RP4-673D20.6, OR4G3P, GLUD1P9, RP11-278L15.3, RP11-114H7.2, HSPE1P16, KCNK12, RP11-598O8.1, RP11-344N17.15, OR8U3, KRT76, OR6C75, UBL5P1, IGLV3-31, AC009892.2, CALHM3, RP11-489M13.3, SLC17A3, AC023491.2, AC004938.5, AC063976.1, RP4-738P15.4, MIPEPP2,
AC005588.2, MTND5P34, CYP2A13, OR5D2P, TDRD15, MYO5BP3, RPSAP34, AC079355.1, SLC6A7, AP000687.1, HNRNPA3P8, RP11-754I20.3, RP13-324D24.1, SLC25A5P4, RP11-810F22.1, CDC42EP2, OR6K3, RP11-174F8.1, RNF10P1, OR4C9P, OR11G1P, RP1-85D24.2, RP11-339F13.2, RP11-533K11.1, CRYGEP,
MTND6P13, RP11-61G24.1, PRAMEF15, DNM1P32, MTCO1P39, OR4A44P, ARL5AP1, RP11-1212A22.8, AC005363.9, NR1I2, CLIC4P2, RP6-204F4.2, RP11-359H3.4, RP11-440G2.2, CEP72, GS1-124K5.10, RNF6P1, CYCTP, OR7A15P, MRPL57P6, ZNF962P, APOL5, GSTM2P1, SCGB1D4, ZKSCAN8P1,
DUX4L46, MAP6D1, CTD-2007H13.1, MGARP, TMEM174, SLC2A13P1, RP11-476M19.1, OR51B6, PGGT1BP1, CTSL3P, SNX19P1, OR4C14P, RPS23P5, MBL2, C2orf69P3, RP11-375D13.1, RAX, OR4B2P, RP4-801G22.2, RBM22P13, PDE6C, OSTCP6, RP3-437C15.2, OR7G2, PRDX2P3
